erythrose 4-phosphate/phosphoenolpyruvate family amino acid catabolic process
Homo sapiens, Harmonizome dataset GO Biological Process Annotations

The chemical reactions and pathways resulting in the breakdown of erythrose 4-phosphate/phosphoenolpyruvate family amino acid. (Gene Ontology, GO_1902222)

Link: http://amigo.geneontology.org/amigo/term/GO:1902222
Set type: biological process
Association: gene-biological process associations from curated gene annotations
Measurement: association by literature curation

Genes (9):
TAT, HGD, HPD, KYAT1, PAH, GSTZ1, QDPR, PCBD1, FAH
